Organism: Caenorhabditis elegans
Source: TransmiR v3, ChIP-seq

Level 1: binding at a predicted promoter (6):
cel-mir-230, cel-mir-249, cel-mir-4936, cel-mir-51, cel-mir-72, cel-mir-8189

Level 2: binding at a promoter supported by high-throughput data (2):
- cel-mir-1823
- cel-mir-235

Transcription factor: tftc-3 (TPR_REGION domain-containing protein)
